# P00024 Glycolysis

Organism: Homo sapiens
Source: miEAA, miRWalk Pathways mature

microRNAs (32):
- hsa-miR-92a-3p
- hsa-miR-222-3p
- hsa-miR-181d-5p
- hsa-miR-125a-5p
- hsa-miR-99b-5p
- hsa-miR-744-5p
- hsa-miR-1260b
- hsa-let-7b-5p
- hsa-miR-122-5p
- hsa-miR-128-3p
- hsa-miR-324-3p
- hsa-miR-10a-5p
- hsa-miR-324-5p
- hsa-miR-196b-5p
- hsa-miR-18a-3p
- hsa-miR-204-5p
- hsa-miR-181a-5p
- hsa-miR-93-5p
- hsa-miR-484
- hsa-miR-3177-3p
- hsa-miR-340-3p
- hsa-miR-30a-5p
- hsa-miR-93-3p
- hsa-miR-92b-3p
- hsa-miR-378a-3p
- hsa-miR-23b-3p
- hsa-miR-148b-3p
- hsa-miR-1301-3p
- hsa-miR-615-3p
- hsa-miR-1296-5p
- hsa-miR-20a-5p
- hsa-miR-10b-5p
